Compound: ROFECOXIB
Species: Homo sapiens
Database: DGIdb

Targets (8):
- ALDH1A1 (aldehyde dehydrogenase 1 family member A1): DTC
- BAX (BCL2 associated X, apoptosis regulator): NCI
- BIRC5 (baculoviral IAP repeat containing 5): NCI
- GHRL (ghrelin and obestatin prepropeptide): NCI
- HSPB1 (heat shock protein family B (small) member 1): NCI
- IL10 (interleukin 10): NCI
- PTGS1 (prostaglandin-endoperoxide synthase 1): PharmGKB
- PTGS2 (prostaglandin-endoperoxide synthase 2): inhibitor; ChEMBL, GuideToPharmacology, PharmGKB, TTD, TdgClinicalTrial
